# anion binding

Organism: Escherichia coli K-12
Source: Gene Ontology annotations
Aspect: molecular function
Further genes annotated only to more specific terms: 604
Evidence codes: IEA electronic annotation

Binding to an anion, a charged atom or group of atoms with a net negative charge.

Genes annotated directly (3):
- putA (fused DNA-binding transcriptional repressor/proline dehydrogenase/1-pyrroline-5-carboxylate dehydrogenase PutA): enables, IEA
- selB (selenocysteyl-tRNA-specific translation elongation factor): enables, IEA
- yigZ (IMPACT family member YigZ): enables, IEA

Identifier: GO:0043168
Parent terms: is a ion binding
Child terms with annotated genes: ATP binding (316); GTP binding (36); FMN binding (38); AMP binding (5); GDP binding (7); pyridoxal phosphate binding (58); molybdate ion binding (1); thiamine pyrophosphate binding (11); phosphopantetheine binding (3); chloride ion binding (1); carboxylic acid binding (31); dATP binding (1); dGTP binding (1); cyclic-di-GMP binding (7); thiosulfate binding (1); phosphate ion binding (3); sulfate binding (2); glutathione binding (2); ADP binding (12); flavin adenine dinucleotide binding (70); fructose-6-phosphate binding (1); NADP+ binding (7); NADPH binding (3); NAD+ binding (13); NADH binding (4); bicarbonate binding (2); guanosine tetraphosphate binding (35); acyl-CoA binding (2); prenyl-FMNH2 binding (1); tungstate binding (1); phosphatidylglycerol binding (4); riboflavin binding (1); enterobactin binding (1)
